Organism: Homo sapiens
Source: Orphanet rare diseases and associated genes

Associated genes (2):
- PDE11A (phosphodiesterase 11A): disease-causing germline mutation(s), PMID:35992106
- PRKAR1A (protein kinase cAMP-dependent type I regulatory subunit alpha): disease-causing germline mutation(s), PMID:16464939

Disease: Isolated primary pigmented nodular adrenocortical disease
A rare adrenocortical nodular disease characterized by increased to normal sized adrenal glands containing multiple small (less than 1 cm in diameter) cortical pigmented (lipofuscin) nodules, surrounded by internodular adrenocortical atrophy. It is typically associated with the development of a form of adrenal Cushing syndrome (CS). Rarely, it has been associated with adrenal macronodules.
Identifier: ORPHA:647772
Parent terms: is a Rare adrenocortical nodular disease with Cushing syndrome as a major feature; is a Rare adrenocortical nodular disease
